# NONHSAG026464

Organism: Homo sapiens
Source: miEAA, NPInter mature

microRNAs (13):
hsa-miR-151a-3p hsa-miR-185-3p hsa-miR-188-3p hsa-miR-204-3p hsa-miR-211-3p hsa-miR-377-3p hsa-miR-4306 hsa-miR-4644 hsa-miR-485-3p hsa-miR-487b-3p hsa-miR-539-3p hsa-miR-6866-3p hsa-miR-7-2-3p
